Organism: Homo sapiens
Source: Rat Genome Database disease ontology annotations
Evidence codes: IAGP association of genotype and phenotype

Genes annotated directly (1):
- PPFIBP1 (PPFIB scaffold protein 1): IAGP from OMIM; IAGP from ClinVar PMID:25741868

Disease: Neurodevelopmental Disorder with Seizures, Microcephaly, and Brain Abnormalities
An autosomal recessive disorder characterized by a core phenotype of moderate to profound developmental delay, progressive microcephaly, epilepsy, and periventricular calcifications. Caused by homozygous or compound heterozygous mutation in the PPFIBP1 gene on chromosome 12p11.
Identifier: DOID:9006383
Synonyms: NEDSMBA
Parent terms: is a microcephaly; is a calcinosis; is a epilepsy; is a Neurodevelopmental Disorders
